# Schizophyllan

Organism: Homo sapiens
Source: DSigDB
Evidence: text mining of abstracts

Genes named with it (1):
- ACSBG2 (acyl-CoA synthetase bubblegum family member 2): PMID 22578491, 24684841, 24516163, 21281680, 22334022, 23523387
